Organism: Homo sapiens
Source: Harmonizome dataset TISSUES Curated Tissue Protein Expression Evidence Scores
Set type: tissue
Association: protein-tissue associations by integrating evidence from manual literature curation
Measurement: association by literature curation

Genes (7):
NPDC1, PDGFD, RASL12, TMEM185A, TRIM63, TSC22D3, UBL5

Set: iris
The circular pigmented membrane behind the cornea, perforated by the pupil; the most anterior portion of the vascular tunic of the eye, it is made up of a flat bar of circular muscular fibers surrounding the pupil, a thin layer of smooth muscle fibers by which the pupil is dilated, thus regulating the amount of light entering the eye, and posteriorly two layers of pigmented epithelial cells. (BRENDA Tissue and Enzyme Source Ontology, BTO_0000653)
